Organism: Mus musculus
Source: CellMarker 2.0
Tissue: Pancreatic islet
Condition: normal

Marker genes (3):
- Cd200 (CD200 molecule): experiment (PMID 33229539)
- Lag3 (lymphocyte-activation gene 3): experiment (PMID 33229539)
- Pdcd1 (programmed cell death 1): experiment (PMID 33229539)

Cell type: Anergic T cell, Pancreatic islet
Papers: Cytocidal Macrophagein symbiosis with CD4 and CD8 T cell cause acute diabetes following checkpoint blockade of PD-1 in NOD mice. Proceedings of the National Academy of Sciences of the United States of America 2020 (PMID 33229539)
